Organism: Homo sapiens
Source: Harmonizome dataset DISEASES Text-mining Gene-Disease Association Evidence Scores
Set type: disease
Association: gene-disease associations from automated text-mining of biomedical literature
Measurement: association by text-mining

Genes (69):
- CD300E (CD300e molecule)
- URI1 (URI1 prefoldin like chaperone)
- MASP1 (MBL associated serine protease 1)
- KCNK2 (potassium two pore domain channel subfamily K member 2)
- CFP (complement factor properdin)
- ETNK1 (ethanolamine kinase 1)
- CCL27 (C-C motif chemokine ligand 27)
- MASP2 (MBL associated serine protease 2)
- CD4 (CD4 molecule)
- CD84 (CD84 molecule)
- SARS1 (seryl-tRNA synthetase 1)
- IL1A (interleukin 1 alpha)
- FBXO17 (F-box protein 17)
- C1R (complement C1r)
- CD79A (CD79a molecule)
- GRHPR (glyoxylate and hydroxypyruvate reductase)
- HCN2 (hyperpolarization activated cyclic nucleotide gated potassium and sodium channel 2)
- FLNA (filamin A)
- PEG3 (paternally expressed 3)
- NKX2-1 (NK2 homeobox 1)
- CYP20A1 (cytochrome P450 family 20 subfamily A member 1)
- C1S (complement C1s)
- NOTUM (notum, palmitoleoyl-protein carboxylesterase)
- IKBKG (inhibitor of nuclear factor kappa B kinase regulatory subunit gamma)
- ATG4C (autophagy related 4C cysteine peptidase)
- TSLP (thymic stromal lymphopoietin)
- C5 (complement C5)
- TIPARP (TCDD inducible poly(ADP-ribose) polymerase)
- ICAM2 (intercellular adhesion molecule 2)
- DSC3 (desmocollin 3)
- PCLAF (PCNA clamp associated factor)
- IL1B (interleukin 1 beta)
- MS4A2 (membrane spanning 4-domains A2)
- NT5C (5', 3'-nucleotidase, cytosolic)
- CLEC2A (C-type lectin domain family 2 member A)
- WARS1 (tryptophanyl-tRNA synthetase 1)
- FCER2 (Fc epsilon receptor II)
- GGT2P (gamma-glutamyltransferase 2, pseudogene)
- IL5 (interleukin 5)
- LBR (lamin B receptor)
- GSTA3 (glutathione S-transferase alpha 3)
- GSTA2 (glutathione S-transferase alpha 2)
- GSTA4 (glutathione S-transferase alpha 4)
- GSTA1 (glutathione S-transferase alpha 1)
- MBL2 (mannose binding lectin 2)
- DSG3 (desmoglein 3)
- DSG1 (desmoglein 1)
- LGALS7 (galectin 7)
- SERPINB1 (serpin family B member 1)
- RRM1 (ribonucleotide reductase catalytic subunit M1)
- CXCR1 (C-X-C motif chemokine receptor 1)
- TNF (tumor necrosis factor)
- ABCC1 (ATP binding cassette subfamily C member 1 (ABCC1 blood group))
- HP (haptoglobin)
- ALB (albumin)
- CTRL (chymotrypsin like)
- HPR (haptoglobin-related protein)
- IL6R (interleukin 6 receptor)
- TGFB3 (transforming growth factor beta 3)
- SMAD7 (SMAD family member 7)
- CD40 (CD40 molecule)
- SELE (selectin E)
- EZR (ezrin)
- GGT1 (gamma-glutamyltransferase 1)
- PTGDS (prostaglandin D2 synthase)
- HPGDS (hematopoietic prostaglandin D synthase)
- ICAM1 (intercellular adhesion molecule 1)
- CCL17 (C-C motif chemokine ligand 17)
- IL6 (interleukin 6)

Gene set: scabies
A mite infestation that is a contagious ectoparasite skin infection caused by human itch mite Sarcoptes scabiei type hominis, which burrows into the upper layer of the skin but never below the stratum corneum causing severe itching and a rash found on the hands, folds of the wrist, elbow or knee, penis, breast, and shoulder blades. (Human Disease Ontology, DOID_8295)
